GO term: purine-containing compound transmembrane transport
Species: Bos taurus
Database: Gene Ontology annotations
Description: The process in which a purine-containing compound is transported across a membrane. A purine-containing compound is any compound that contains purine or a formal derivative thereof.
Identifier: GO:0072530
Synonyms: purine-containing compound membrane transport
Parent terms: is a transmembrane transport; is a nitrogen compound transport
Child terms with annotated genes: purine nucleoside transmembrane transport (5); acetyl-CoA transmembrane transport (1); coenzyme A transmembrane transport (2); NAD transmembrane transport (1); mitochondrial ADP transmembrane transport (6); purine nucleotide import into lysosome (1); 5'-adenylyl sulfate transmembrane transport (1); 3'-phospho-5'-adenylyl sulfate transmembrane transport (1); guanine nucleotide transmembrane transport (7); purine nucleobase transmembrane transport (6); mitochondrial ATP transmembrane transport (8)
Aspect: biological process
Evidence codes: IEA electronic annotation

Genes annotated directly (1):
- SLC17A9 (solute carrier family 17 member 9): involved in, IEA

Further genes annotated to more specific terms (26):
A0A3Q1ME66, LOC530689, LRRC8B, LRRC8C, LRRC8E, SHOC2, SLC19A1, SLC25A16, SLC25A24, SLC25A26, SLC25A31, SLC25A4, SLC25A41, SLC25A42, SLC25A5, SLC25A53, SLC25A6, SLC28A2, SLC28A3, SLC29A1, SLC29A2, SLC29A3, SLC33A1, SLC35B3, SLC43A3,
SLC46A2
